ZNF703 (zinc finger protein 703)
Homo sapiens, ChEA3 tissue library, hematopoietic

Content: genes co-expressed with the factor in samples of this tissue

Co-expressed genes (300):
CROCC2 KNDC1 LYPD2 FCGR3A GPR20 LILRA1 RP11-603B24.6 CYP4F22 LYNX1 CSF1R LILRB2 C10orf105 LRRC25 ZMYND15 LILRB1 FCGR2C CDH23 COTL1 SH3BP2 RP11-120K18.3 TNFRSF1B POU2F2 GPBAR1 EHBP1L1 CASP5
RARA TMEM63C AC079325.6 PLXNB2 MS4A7 TCIRG1 CLEC4F CDKN1C SECTM1 MS4A14 FGD2 NLRP6 ARAP1 RXRA FAM110A HSPA7 PSAP ABI3 SEPTIN9 SLC2A6 UNC119 SPI1 HCK ITGAL PITPNM1
CEBPB HLA-DQA2 CSK UNC93B1 SERPINA1 TYMP SIGLEC10 RP11-294J22.5 TNFSF13 FGR SH2B2 PRKACA FKBP1A ARHGEF1 FGL2 CD1C RP5-966M1.6 AC009892.9 NEURL1 FHOD1 LYN CES1P1 ARHGAP27 BTBD7P2 HES4
TFE3 RP11-268I9.4 SFTPD PGAM1P12 LFNG RNASET2 GMIP ARRB2 DAGLA SLC11A1 HMGN1P4 HK3 CX3CR1 CTSS RNF166 TNFRSF8 SLC15A3 AE000658.25 PLCB2 PDK4 EFHD2 PPP1R17 ZBTB7B RAB17 MPEG1
HSPE1P18 TFDP3 ADCY7 VASP OLIG1 AC009892.2 CD300E ZNF710 GIMAP8 LILRA3 PNPLA6 AC010518.3 INAFM1 PPP2R5A LST1 PPP1R9B MYOF NBEAL2 NACC2 CALHM2 DOK2 RP3-468K18.5 NOBOX VIPR1 SLC66A2
RAP1GAP2 TAMALIN CST3 SNX18 SLC49A3 TTYH2 IL10RA ITGAX TTYH3 RIN3 KCNC3 TMC6 PLEC PECAM1 STK10 RHOC AP000936.1 MAFB FMNL1 METRNL GNAI2 TLR6 PPP1R12C SLC7A7 CYP2AC1P
IQSEC1 CYTH4 AC079987.2 PARP12 FGFRL1 CTSZ MYO1G OR4C4P RP4-576H24.5 KIFC2 THEMIS2 SAMHD1 RELT CARD9 RRAS LIMD2 RAPGEF1 PTP4A3 STIMATE-MUSTN1 NFAM1 OGFR CD101 AP2A1 NLRP1 SH3BP1
NCOR2 RP11-47G11.2 ARHGEF10L VSIR KIAA0513 HLA-DPA1 ITGB2 KCNQ1 IZUMO4 RASA3 CHST2 PSMB9 WARS1 CSNK1G2 MBD2 TNFRSF14 ZNF316 INO80B TRAPPC14 GDI1 WAS PLEKHO1 SLC12A9 TNFAIP2 CAMTA2
VAV2 MTSS1 CH507-42P11.8 NADK JUNB GIMAP1-GIMAP5 KCTD17 MIDN NPEPL1 PTPRJ ZMIZ2 RNF44 RNF19A LRCH4 RP11-314N13.10 SIDT2 SBNO2 TUSC3 C5AR1 NSMF MGAT1 RGS19 MARK2 PILRA CHCHD10
ZBTB7A GABBR1 STAT6 ESRRA H1-9P CLEC12A NAAA HLA-B ZNF385A CFAP97D1 CCDC88B LIPN HDAC10 FIGNL2 SIGLEC7 SIGLEC20P FLNA CLCN7 CORO1B RASSF5 KCNK13 PTPN6 ARHGAP30 ADAP2 ARHGAP4
MAPK7 RP4-803A2.1 CIC PRDX3P4 STX16-NPEPL1 CFP RASAL3 RP3-417G15.1 TNK2 GNB2 RPL27AP MYO1F PWWP2B GAA GRINA CCDC9 MAP3K11 LINC03043 SSX8P SRC RELL2 SSBP4 SELPLG SLC12A7 RP11-344N17.12
TRNP1 TOLLIP SRRM2 MTND2P38 RP4-583P15.15 ABCD1 SIN3B LRP1 CHST15 TEP1 CD86 DENND4B KLF2 RNPEPL1 MYO7B FCN1 TRABD TLDC2 SLAMF9 GRK2 HLA-E CLASRP TMEM259 S100A4 SIGLEC9
